# PMC5828192-oncotarget-09-10818-s002.docx-0-ACVR2A ACVR2A

Organism: Homo sapiens
Source: Enrichr library Rummagene kinases
Set type: gene sets mined from supplementary tables of open-access papers
Resource: https://rummagene.com/

Genes (50):
ALK ATM BAP1 BCL6 BMPR1A CBL CDH11 CDK8 CKS1B CSMD3 DDB2 EGFR EPHB6 ERCC5 EZH2 FBXW7 FLT1 FOXP4 GNA11 HLF IGF1R IL6ST ITGB3 KDM6A KRAS
LTK MAP2K2 MCL1 MMP2 MTR MYD88 NFE2L2 NOTCH4 NUP98 PBRM1 PHOX2B PIM1 POT1 PTCH1 RALGDS RNF2 SBDS SGK1 SOCS1 SYK TCF7L1 THBS1 TP53 USP9X XPO1

Study: PMC5828192
